ubiquitin-like protein transferase activity
Homo sapiens, Harmonizome dataset GO Molecular Function Annotations 2015

Link: http://amigo.geneontology.org/amigo/term/GO:0019787
Set type: molecular function

Genes (302):
AKTIP, AMFR, ANAPC11, ANAPC4, AREL1, ARIH1, ARIH2, ASB2, ASB4, ATG10, ATG3, BARD1, BCOR, BFAR, BIRC2, BIRC3, BIRC5, BIRC6, BIRC7, BIRC8, BRAP, BRCA1, BTRC, CBL, CBLB,
CBLC, CBLL1, CBX8, CDC23, CDC34, CHFR, CNOT4, COP1, CUL3, DDB2, DTL, DTX3L, DZIP3, ERCC8, FANCF, FANCL, FBXL14, FBXL15, FBXL2, FBXL21P, FBXL3, FBXL5, FBXL6, FBXL7, FBXO10,
FBXO11, FBXO2, FBXO21, FBXO22, FBXO24, FBXO25, FBXO3, FBXO30, FBXO4, FBXO40, FBXO6, FBXO7, FBXO9, FBXW11, FBXW2, FBXW8, FEM1A, FEM1B, G2E3, HACE1, HECTD1, HECTD2, HECTD3, HECW1, HECW2,
HERC1, HERC2, HERC3, HERC4, HERC5, HERC6, HLTF, HUWE1, IRAK1, ITCH, KCTD10, KCTD13, KLHL13, KLHL20, KLHL21, KLHL42, KLHL9, LMO7, LNX1, LRSAM1, LTN1, MALT1, MARCHF1, MARCHF2, MARCHF4,
MARCHF5, MARCHF6, MARCHF8, MDM2, MGRN1, MIB1, MIB2, MKRN1, MUL1, MYCBP2, MYLIP, NAIP, NEDD4, NEDD4L, NEURL1, NEURL3, NHLRC1, NLRC4, NSMCE1, NSMCE2, PAX6, PCGF2, PDZD4, PDZRN3, PDZRN4,
PELI1, PELI3, PIAS1, PIAS2, PIAS3, PIAS4, PJA1, PJA2, PPIL2, PRKCQ, PRKN, PRPF19, RABGEF1, RAG1, RBBP6, RBCK1, RBX1, RC3H1, RC3H2, RCHY1, RFFL, RFWD3, RING1, RLIM, RNF10,
RNF103, RNF11, RNF111, RNF115, RNF121, RNF125, RNF126, RNF128, RNF13, RNF130, RNF135, RNF139, RNF14, RNF141, RNF144B, RNF146, RNF149, RNF151, RNF152, RNF167, RNF168, RNF175, RNF180, RNF181, RNF182,
RNF187, RNF2, RNF20, RNF208, RNF213, RNF217, RNF220, RNF25, RNF31, RNF34, RNF38, RNF4, RNF40, RNF41, RNF43, RNF5, RNF6, RNF7, RNF8, SHPRH, SIAH1, SIAH2, SKP1, SKP2, SMURF1,
SMURF2, STUB1, SUMO1, SUMO3, SYVN1, TNFAIP1, TNFAIP3, TOPORS, TRAF2, TRAF3, TRAF4, TRAF5, TRAF6, TRAF7, TRAIP, TRIM11, TRIM13, TRIM17, TRIM2, TRIM21, TRIM23, TRIM24, TRIM27, TRIM28, TRIM3,
TRIM32, TRIM33, TRIM36, TRIM37, TRIM5, TRIM56, TRIM62, TRIM63, TRIM68, TRIM69, TRIM71, TRIM9, TRIP12, TSPAN17, TTC3, UBA1, UBA7, UBE2A, UBE2B, UBE2C, UBE2D1, UBE2D2, UBE2D3, UBE2D4, UBE2E1,
UBE2E2, UBE2E3, UBE2F, UBE2G1, UBE2G2, UBE2H, UBE2I, UBE2J1, UBE2J2, UBE2K, UBE2L3, UBE2L6, UBE2M, UBE2N, UBE2NL, UBE2O, UBE2Q2, UBE2QL1, UBE2R2, UBE2S, UBE2T, UBE2U, UBE2V2, UBE2W, UBE2Z,
UBE3A, UBE3B, UBE3C, UBE4A, UBE4B, UBL4A, UBOX5, UBR1, UBR2, UBR3, UBR4, UBR5, UFC1, UFL1, UHRF1, UHRF2, VHL, WDSUB1, WWP1, WWP2, XIAP, ZER1, ZFP91, ZNRF1, ZNRF2,
ZNRF3, ZSWIM2
